Organism: Homo sapiens
Source: Harmonizome dataset HPO Gene-Disease Associations
Set type: phenotype
Association: gene-phenotype associations by mapping disease genes to disease phenotypes
Measurement: association by data aggregation

Genes (374):
SDHC, ABCC6, DTNBP1, PTEN, RP2, FANCM, B9D2, MYO5A, SALL1, NDP, PRPF4, TCTN3, WNT10B, NME1, PEX1, CRX, ABCA4, CNGB1, KLLN, PORCN, NEK2, PRKAR1A, NAA10, LMX1B, PNPLA6,
RNF216, B9D1, B3GLCT, MLPH, POMGNT2, YAP1, IMPDH1, ERCC6, RAB3GAP1, UBE3B, ALG2, KIF11, FANCA, FBXW4, RAB3GAP2, KRIT1, TBX22, HPS6, OCA2, RP9, CLCN2, BRCA2, TMEM67, RAB27A, LIMK1,
BMP4, TRIM37, FZD4, EDN3, PEX2, BEST1, CTC1, POMK, MT-TE, FANCI, GDF2, VSX2, MAF, BDNF, NF1, KRT71, SUFU, GABRD, RS1, IGBP1, MYOC, CEP290, HPS5, TUBGCP6, RPGRIP1L,
ATOH7, TTC8, H19, SLC45A2, CHD7, RPGRIP1, ACTA2, PDE6B, HERC2, PIGL, ROM1, LAMB2, PEX13, HHAT, SH3TC2, RXYLT1, RP1, CFAP418, CRYBB2, HRAS, AKT1, JAG1, FANCG, CRYBB1, CDHR1,
CLIP2, FAM111A, PRPF3, TINF2, PITX2, ALG3, GMPPA, ABCB6, ZNF513, MT-TL1, KRAS, TMEM98, POU6F2, LRP2, WT1, NOTCH3, CSPP1, ELN, GPR143, RBP3, POMT1, PAX3, TBC1D20, ACVRL1, FIG4,
MED12, LRP5, TMEM114, OFD1, CRYBA4, ERF, SOS1, PRPF6, OAT, PROM1, WNT3, PCARE, ETHE1, FANCE, KIF7, SLX4, PDE6D, NOTCH2, LRAT, FKTN, WDPCP, STIM1, NPHP1, GDF3, CAPN5,
SEM1, IMPG1, DUX4, SMAD4, GJA8, SNRPN, UBE3A, EPG5, CASK, RHO, NSD2, SLC25A15, KMT2D, ALMS1, GTF2I, PRPF31, NOD2, ACTB, RAD51C, SOX2, TCTN2, PEX6, BRIP1, TMEM138, KIFBP,
FAM161A, PRPF8, WASHC5, CPLANE1, EYS, ANK1, RPE65, POLR1D, DDC, PEX16, DLX5, MECP2, PRPH2, AHI1, KRT74, FANCB, DHCR7, ABCD3, MFRP, ARL13B, TREX1, PAH, PRDM16, IDH3B, TMEM231,
TUB, IMPG2, POLR1C, KCNAB2, TYR, SNRNP200, BAZ1B, POMGNT1, COL4A1, FLNA, TULP1, GUCA1B, COL3A1, KIZ, MPZ, PAX6, FANCD2, ELP4, TMEM216, TEAD1, RB1, ZEB2, PHYH, SEMA3E, RFC2,
TP63, CERKL, SDHD, NDN, TSC1, PDE6A, SLC7A14, SOX10, PIK3CA, TCTN1, NF2, HCCS, NELFA, NMNAT1, ELP1, EDNRB, ENG, FOXE3, FKRP, KIT, SNAI2, TCOF1, CRB1, TENM3, FOXC1,
HPS4, LYST, UROC1, FANCC, CHN1, KCTD1, USH2A, MAK, FSCN2, CDKL5, C12orf57, PTCH1, FBN1, AP3B1, CNGA1, SKI, MERTK, GATA1, PTCH2, ADAMTSL4, ORAI1, SDHB, CREBBP, ARL2BP, FGFR2,
CCNQ, SIX6, FANCF, RLBP1, GCDH, ACTG1, PEX12, NR2E3, CLRN1, PEX3, CA4, PEX11B, SAG, SALL4, TFAP2A, SEMA4A, MYH11, PEX10, OCRL, PRCD, SALL2, PDE6G, HPS1, MT-TK, CCDC22,
GNAQ, DIS3L2, DHDDS, BCOR, CRYGC, VHL, VCAN, MBTPS2, RGR, AIPL1, CHRDL1, KLHL7, SPATA7, INPP5E, TYRP1, LETM1, PAX2, COX7B, MITF, PDE4D, ARL6, GJA1, SMCHD1, SHH, BTRC,
B3GALNT2, MKS1, TBL2, TOPORS, PEX26, DNM2, ASPH, EPHA2, TMEM237, CHM, PEX5, PEX7, LIPH, SRD5A3, CRYGD, LPAR6, IKBKG, CC2D2A, MYD88, B3GNT1, AAAS, KDM6A, CRPPA, MC1R, PIK3R1,
CLCNKB, FANCL, CEP41, CRYAA, ZNF423, RDH12, CLDN19, FGF3, LARGE1, GTF2IRD1, TSC2, RAB18, NRL, POMT2, CYP4V2, PALB2, PEX19, LTBP2, ERCC4, FRG1, VPS13B, RPGR, BLOC1S3, PEX14

Set: abnormality of the uvea
An abnormality of the uvea, the vascular layer of the eyeball. (Human Phenotype Ontology, HP_0000553)
Link: http://compbio.charite.de/hpoweb/showterm?id=HP:0000553
